Organism: Homo sapiens
Source: ChEA3 tissue library, heart
Content: genes co-expressed with the factor in samples of this tissue

Co-expressed genes (300):
RP11-1016B18.1, GFRAL, USP9YP3, FAM9B, RPL21P135, DISP1, PDILT, HSP90AA2P, RP11-331G2.6, ARHGAP42P4, CKAP2P1, PPP1R26P2, RP11-98P2.1, SLC25A38P1, PATE1, RP11-160H12.3, GAPDHP20, ZNF33CP, RP11-294C11.8, RP11-28O3.1, OR11H6, RP11-15H7.2, SIGLEC21P, OR7D1P, RP11-72M10.8,
OR14C36, DDX6P2, AC009518.2, OPN1MW, KRTAP5-5, AGGF1P3, DUX4L19, AC007551.2, SHC1P2, CCL28, KRT76, CHIAP2, RPSAP5, TTPA, RP13-130D24.1, TP53AIP1, KRT18P59, TNRC18P3, PKMP5, RPSAP69, UBASH3A, KCNV2, RP11-270M14.1, SULT1C4, ETF1P2,
AC083899.1, SLC6A11, ACER3, ANKRD36BP2, RAET1K, OTOG, KRT8P11, FRMPD2B, CPB2, UPP2, CLLU1, SLC9A4, CD70, SPATA31C1, C4orf36, PNPLA1, UGT1A10, PSG6, RPS11P6, SPATA21, LAX1, TSSK1A, RP11-334E6.2, RP11-820K3.3, TDRD12,
RAET1E, CACNA1B, AC008686.1, RP11-52B19.10, STAR, GNG3, MAP3K15, ZCWPW2, KB-1980E6.2, EVPL, AK7, RP11-402K9.1, HMGB1P8, SLC27A5, PCDHA9, DEF6, FAM90A24, GSDMA, AP003068.18, DYNC2LI1, FCGR3B, SDR42E1, TEX101, RNASE10, CNBD2,
ACTG1P9, MPZL3, FUT3, KLF2P4, CIROZ, CFAP74, SLC26A8, TULP2, MS4A4E, OTOA, GALR1, RGS8, POLN, RIMKLBP2, IKBKE, SWSAP1, IL1R2, AP1S3, KCNAB3, MZB1, CFAP46, SPC25, ARSK, MUC20P1, ZNF419,
IFT20, RP3-499B10.3, INPP5F, KLK10, CATSPERG, CASP8, GCM1, RP11-386I23.1, TGFA, ABCC2, PSTPIP1, RNF212, MROH8, SLC38A11, ACBD7, CLCN2, ELAPOR1, TREM1, NFKBIB, ANKMY1, NIBAN3, MDS2, P2RX3, KCNC2, NEK2,
SGO2, RPS6KA5, NTRK3, PLEKHD1, AMDHD1, GALK2, CXCL16, VRK2, TAOK2, TSPAN19, SLC7A14, ARHGAP8, MTBP, EEF1A1P4, TRPV4, B3GALT1, MMP8, KCNJ10, SLC51A, CD101, RP11-212P7.1, SEC14L6, CAMK1G, MAGIX, FAM161A,
MPPED1, NOS2P3, ABC7-42404400C24.1, FBXO24, LRTOMT, ZFR2, ADH4, RP11-526A4.1, TMEM191C, GCNT3, MAP1LC3C, CCDC125, MUC13, DCDC1, PRKD3, SLIRP, PRDM7, SMCR8, CTD-3105H18.18, C12orf76, TYW5, GPN2, BMP8B, TENM1, ZNF253,
ZNF556, AP1G1, CACNA1A, SGK3, ST7L, EMC4, ZNF114, ZNF585A, APOBEC3G, DDX25, ATP10B, RP11-345J4.3, KRT15, C16orf95, SLC16A2, HDDC3, HLA-DQB1, MRI1, MFSD2B, PRELID3A, MGMT, MANSC1, ADARB1, CC2D1A, RP11-586D19.1,
C16orf89, CTRL, RAP1GAP, IL7R, FRMPD1, CDH15, TNFRSF9, CINP, ZNF765, CEP41, GSG1, TRIQK, RP11-451G4.2, PLD6, SANBR, BRPF1, LY75-CD302, STAP2, TWIST1, C1orf216, SDCCAG8, INIP, HK3, COQ7, SLC35E3,
TAF8, TSSC2, NAV3, GMIP, SIGLEC14, RP11-484L7.2, MKRN1, ANKRD36B, ZNF677, USP54, HERPUD2, PPP6C, NEIL3, DUSP19, GIMAP2, SMOX, SLC36A4, ZNF724, TSPEAR, CD40, CNTN1, THADA, KIF18B, CEP76, DLGAP1,
TSR3, DCAF16, PSD4, SIPA1L3, PROSER3, REXO1L1P, C21orf58, EPHA5, PSMD12, ARHGEF39, L2HGDH, USP19, RP11-347C12.3, USP33, TRPV1, NAAA, ZNF566, ATF6B, FHDC1, SLC19A3, MYO7A, EYS, SSUH2, SLC25A10, PTGES3L

Transcription factor: SCML4 (Scm polycomb group protein like 4)
